Organism: Homo sapiens
Source: GeneSigDB
Tissue: Brain
Study organism: Human
Platform: affy_U133A
Source paper: PMID 19523942, Table11

Genes (60):
- ACTG2 (actin gamma 2, smooth muscle)
- PFKP (phosphofructokinase, platelet)
- ITGBL1 (integrin subunit beta like 1)
- PMP2 (peripheral myelin protein 2)
- PLP1 (proteolipid protein 1)
- SERPINH1 (serpin family H member 1)
- CRMP1 (collapsin response mediator protein 1)
- ANXA2 (annexin A2)
- PTPRZ1 (protein tyrosine phosphatase receptor type Z1)
- S100B (S100 calcium binding protein B)
- OLFM1 (olfactomedin 1)
- CALD1 (caldesmon 1)
- TAGLN2 (transgelin 2)
- MYL9 (myosin light chain 9)
- RASSF2 (Ras association domain family member 2)
- CNN1 (calponin 1)
- CHL1 (cell adhesion molecule L1 like)
- CX3CR1 (C-X3-C motif chemokine receptor 1)
- RNASE1 (ribonuclease A family member 1, pancreatic)
- STAT1 (signal transducer and activator of transcription 1)
- SPOCK2 (SPARC (osteonectin), cwcv and kazal like domains proteoglycan 2)
- COL1A2 (collagen type I alpha 2 chain)
- C3 (complement C3)
- SYT11 (synaptotagmin 11)
- FN1 (fibronectin 1)
- GRIA2 (glutamate ionotropic receptor AMPA type subunit 2)
- KRT7 (keratin 7)
- SERPINE1 (serpin family E member 1)
- THBS1 (thrombospondin 1)
- MYO1D (myosin ID)
- ASCL1 (achaete-scute family bHLH transcription factor 1)
- GAD1 (glutamate decarboxylase 1)
- HLA-DRA (major histocompatibility complex, class II, DR alpha)
- S100A11 (S100 calcium binding protein A11)
- TRAM2 (translocation associated membrane protein 2)
- HSPG2 (heparan sulfate proteoglycan 2)
- CNP (2',3'-cyclic nucleotide 3' phosphodiesterase)
- SNX10 (sorting nexin 10)
- CNN2 (calponin 2)
- GREM1 (gremlin 1, DAN family BMP antagonist)
- FBN1 (fibrillin 1)
- MAP2K3 (mitogen-activated protein kinase kinase 3)
- NID2 (nidogen 2)
- STC2 (stanniocalcin 2)
- CLDN5 (claudin 5)
- COL6A2 (collagen type VI alpha 2 chain)
- GPM6A (glycoprotein M6A)
- FABP7 (fatty acid binding protein 7)
- COL3A1 (collagen type III alpha 1 chain)
- SNAP25 (synaptosome associated protein 25)
- RGS1 (regulator of G protein signaling 1)
- NBL1 (NBL1, DAN family BMP antagonist)
- CCND2 (cyclin D2)
- ADM (adrenomedullin)
- NKX2-2 (NK2 homeobox 2)
- GFAP (glial fibrillary acidic protein)
- CD151 (CD151 molecule (Raph blood group))
- LOX (lysyl oxidase)
- COL1A1 (collagen type I alpha 1 chain)
- PHLDA2 (pleckstrin homology like domain family A member 2)

Signature: Brain_Potter09_66genes
Table 1. 40 most differentially expressed genes between the paeditric PA biopsies and derived short-term cell cultures and lists the genes and fold changes of those genes found to be differentially expressed by Mehrian et al.
